Organism: Gallus gallus
Source: Gene Ontology annotations
Aspect: biological process
Evidence codes: IEA electronic annotation

Genes annotated directly (1):
- ACO1 (aconitase 1, soluble): involved in, IEA

GO term: response to iron(II) ion
Any process that results in a change in state or activity of a cell or an organism (in terms of movement, secretion, enzyme production, gene expression, etc.) as a result of an iron(II) ion stimulus.
Identifier: GO:0010040
Synonyms: response to iron(II)
Parent terms: is a response to iron ion
